Organism: Macaca mulatta
Source: Gene Ontology annotations
Aspect: biological process
Evidence codes: IEA electronic annotation

Genes annotated directly (1):
- MLF1 (myeloid leukemia factor 1): involved in, IEA

GO term: myeloid progenitor cell differentiation
The process in which a precursor cell type acquires the specialized features of a myeloid progenitor cell. Myeloid progenitor cells include progenitor cells for any of the myeloid lineages.
Identifier: GO:0002318
Parent terms: is a hematopoietic progenitor cell differentiation
